STK38 (Homo sapiens): relations recorded in MSigDB transcription factor motif sets

STK38 has its expression controlled by ATP12A; NRF1; RORA.